Organism: Homo sapiens
Source: Human Phenotype Ontology gene annotations

Genes with this phenotype in their diseases (2):
- CDH11 (cadherin 11): Branchioskeletogenital syndrome (ORPHA:1299, very frequent)
- PHEX (phosphate regulating endopeptidase X-linked): X-linked hypophosphatemia (ORPHA:89936, frequent)

Genes in whose patients this phenotype was looked for and not seen (1):
- AMELX (amelogenin X-linked): amelogenesis imperfecta type 1E (OMIM:301200, 0/3)

Further genes annotated to more specific terms (15):
- B3GALT6 (beta-1,3-galactosyltransferase 6)
- SEC24D (SEC24 homolog D, COPII component)
- SERPINH1 (serpin family H member 1)
- P4HB (prolyl 4-hydroxylase subunit beta)
- PPIB (peptidylprolyl isomerase B)
- VPS4B (vacuolar protein sorting 4 homolog B)
- COL1A2 (collagen type I alpha 2 chain)
- ZNF469 (zinc finger protein 469)
- DSPP (dentin sialophosphoprotein)
- SSUH2 (ssu-2 homolog)
- FKBP10 (FKBP prolyl isomerase 10)
- MIA3 (MIA SH3 domain ER export factor 3)
- STAT3 (signal transducer and activator of transcription 3)
- TRIP11 (thyroid hormone receptor interactor 11)
- COL1A1 (collagen type I alpha 1 chain)

Phenotype: Abnormal dentin morphology
Any abnormality of dentin.
Identifier: HP:0010299
Synonyms: Abnormal dentin; Abnormality of dentin; Abnormality of dentine; Dentin anomaly
Parent terms: is a Abnormality of dental structure
Child terms with annotated genes: Dentinogenesis imperfecta (14); Dentin dysplasia (2)
